non-kinase phorbol ester receptor activity (GO:0001566)
Mus musculus, miEAA, GO Annotations indirect mature

microRNAs (7):
mmu-miR-466d-5p mmu-miR-466i-5p mmu-miR-466k mmu-miR-466l-5p mmu-miR-466n-5p mmu-miR-758-3p mmu-miR-9-5p
